# negative regulation of intracellular steroid hormone receptor signaling pathway

Organism: Homo sapiens
Source: Gene Ontology annotations
Aspect: biological process
Evidence codes: IDA direct assay; IEA electronic annotation

Any process that stops, prevents, or reduces the frequency, rate or extent of the activity of any intracellular steroid hormone receptor signaling pathway.

Genes annotated directly (3):
- CALR (calreticulin): involved in, IDA PMID:8107809
- HMGA2 (high mobility group AT-hook 2): involved in, IEA
- NR0B1 (nuclear receptor subfamily 0 group B member 1): involved in, IDA PMID:11875111

Further genes annotated to more specific terms (34):
- NODAL (nodal growth differentiation factor)
- FOXP1 (forkhead box P1)
- SMARCA4 (SWI/SNF related BAF chromatin remodeling complex subunit ATPase 4)
- CNOT2 (CCR4-NOT transcription complex subunit 2)
- DAB2 (DAB adaptor protein 2)
- PIAS2 (protein inhibitor of activated STAT 2)
- CNOT1 (CCR4-NOT transcription complex subunit 1)
- TCF21 (transcription factor 21)
- HEYL (hes related family bHLH transcription factor with YRPW motif like)
- PER1 (period circadian regulator 1)
- BMAL1 (basic helix-loop-helix ARNT like 1)
- VPS18 (VPS18 core subunit of CORVET and HOPS complexes)
- CRY1 (cryptochrome circadian regulator 1)
- BRCA1 (BRCA1 DNA repair associated)
- VPS11 (VPS11 core subunit of CORVET and HOPS complexes)
- PHB1 (prohibitin 1)
- LBH (LBH regulator of Wnt signaling pathway)
- FOXH1 (forkhead box H1)
- STRN3 (striatin 3)
- HDAC1 (histone deacetylase 1)
- CDK12 (cyclin dependent kinase 12)
- SIRT1 (sirtuin 1)
- NCOR2 (nuclear receptor corepressor 2)
- ZNF366 (zinc finger protein 366)
- CRY2 (cryptochrome circadian regulator 2)
- TP63 (tumor protein p63)
- KANK2 (KN motif and ankyrin repeat domains 2)
- CNOT9 (CCR4-NOT transcription complex subunit 9)
- TCF7L2 (transcription factor 7 like 2)
- CLOCK (clock circadian regulator)
- ZBTB7A (zinc finger and BTB domain containing 7A)
- NCOR1 (nuclear receptor corepressor 1)
- ISL1 (ISL LIM homeobox 1)
- SFRP1 (secreted frizzled related protein 1)

Identifier: GO:0033144
Parent terms: is a regulation of intracellular steroid hormone receptor signaling pathway; is a negative regulation of intracellular signal transduction
Regulates: negatively regulates nuclear receptor-mediated steroid hormone signaling pathway
Child terms with annotated genes: negative regulation of intracellular estrogen receptor signaling pathway (13); negative regulation of androgen receptor signaling pathway (16); negative regulation of nuclear receptor-mediated glucocorticoid signaling pathway (6)
